Human Inh L5-6 SST DNAJC14
Homo sapiens, Enrichr library Allen Brain Atlas 10x scRNA 2021

Set type: marker genes of a cell type
Resource: https://portal.brain-map.org/

Up-regulated or higher (543):
AADAT AAMP AARS1 AASDHPPT ABCD3 ABCD4 ABCE1 ACAT1 ACBD3 ACVR1 ACVR2B ADAMTS10 ADAR AFG2A AHCY AKTIP ALAD ALDH5A1 ALDOC ALG5 ALG9 AP2A2 APTX AQR ARF3
ARF5 ARFRP1 ARL1 ARL10 ARMCX1 ARNT ASB8 ATAT1 ATP5IF1 ATP5MK ATP5PF ATP6V1E1 ATP6V1F ATP6V1G1 ATP7A ATXN7L3B B3GAT3 BBS4 BCL6 BCL7A BCL7C BKGD BLTP3A BNIP2 C11orf87
C6orf136 CAAP1 CALU CCDC136 CCDC148 CCDC191 CCDC28A CCDC85B CCT2 CCT4 CCT5 CCT6A CD27-AS1 CD2AP CDC25B CDIP1 CDIPT CDKL3 CDV3 CEBPZ CEBPZOS CFAP20DC-AS1 CFDP1 CFL1 CGGBP1
CHCHD10 CHERP CHIC2 CHMP5 CIBAR1 CIBAR1-DT CIPC CITED2 CKMT2-AS1 CLPX CLTA CMAS CNEP1R1 COL28A1 COX6B1 CPNE6 CSGALNACT2 CSNK2B CTNNA1 CTR9 CTSF CUTA CYB5R4 CYP51A1 CZIB
DDX55 DENR DIDO1 DIRAS1 DLAT DNAH5 DNAJA4 DNAJB4 DPM1 DPY19L4 DROSHA DUSP10 DUSP26 DYNLRB1 DYNLT2B ECSIT EEF1B2 EFCAB14 EGLN1 EI24 EID1 EID2B EIF1AX EIF1B EIF2AK2
EIF2AK3 EIF3A EIF4G2 EMC1 EMC4 EMD ENO1 ENY2 ERI2 FADS1 FAM131C FBXL4 FBXO17 FBXO2 FBXO28 FBXO3 FDPS FECH FEM1B FEZ1 FGGY FKBP8 FMR1 FOXK2 FRA10AC1
GABARAP GABARAPL2 GANC GASK1B GBE1 GFM1 GHITM GK5 GKAP1 GLIPR1 GMPS GNAI2 GNS GPATCH11 GPC5 GPD2 GPR75-ASB3 GPX1 GPX4 GSAP GSR GSTCD GTF2H5 GUF1 HAT1
HAX1 HBP1 HDX HES4 HGF HMGN4 HMGXB4 HNRNPA1 HPS4 HRAS HSBP1 HSD11B1L HSF2 HSP90B1 HSPA9 HTR7 IDI1 IFT74 IMMT ING3 INPP1 IP6K1 IPO5P1 ITGA1 IVD
IVNS1ABP JADE2 KCNC4 KCNJ4 KDM5C KDM7A KHDRBS1 KIF3B KLHL9 KRAS LACTB LANCL2 LDAH LDB1 LDHA LEMD2 LGMN LIMS1 LINC00240 LINC00506 LINC01551 LMAN1 LOC100128398 LOC100130691 LOC100506548
LOC100506639 LOC100507557 LOC101927837 LOC101928174 LOC101928438 LOC101928635 LOC101929767 LOC102724422 LOC105369166 LOC105370731 LOC105371427 LOC105371658 LOC105373179 LOC105373538 LOC105374013 LOC105375139 LOC105375144 LOC105375366 LOC105375829 LOC150776 LOC401478 LOC728392 LRP1 LRRTM1 LRRTM2
LSM10 LSM12 MAGEF1 MAGEH1 MALSU1 MAP1LC3B MAP2K2 MAPRE3 MBIP MCMBP MDH2 METAP2 MINPP1 MMADHC MMP24OS MMUT MOAP1 MORC3 MOSPD2 MROH8 MRPL41 MRPL57 MRPS34 MTARC1 MTFR1L
MTMR9 MTOR MUS81 MXRA7 MYDGF MZT2B NAA15 NAA30 NAA38 NAA60 NAE1 NAP1L3 NAP1L5 NBPF1 NCKAP5L NDUFA1 NDUFA13 NDUFB10 NDUFB11 NDUFB5 NDUFC1 NDUFS5 NDUFV2 NEK9 NFYB
NHLRC3 NINL NIPSNAP1 NIPSNAP2 NIT1 NME4 NOL9 NPLOC4 NPM1 NT5DC3 NUB1 NUP205 NUP42 OAZ2 OBI1 OBSL1 OCIAD2 OFD1 OMA1 OSBP PAIP2 PANK3 PARK7 PARP1 PATL1
PCID2 PCMTD2 PDHB PDXDC2P PDXP PEX11B PFDN2 PFDN5 PGAP4 PHB2 PHF1 PHF2 PIN1 PKD1L1 PLEKHA3 PLEKHB2 PLXNC1 PMS2P1 PMS2P5 PNPLA8 POLR2K PPA1 PPIP5K1 PPP1CC PPP1R2
PPP2CA PPP2R1B PPP2R3A PPWD1 PRDX1 PRDX2 PRKRA PRPF40B PRPSAP1 PSMA5 PSMC6 PSMD11 PTGES3 PTP4A2 PTPRN PTS PURA PYGO1 R3HCC1L RAB21 RAB24 RAB8B RAD52 RAF1 RAP1B
RBBP4 RBM12B RBM41 RBMX RDH11 RDX RFK RGL2 RHBDD2 RIMOC1 RMDN3 RNASEH2C RND3 RNF141 RNF34 RPF2 RPIA RPL29 RPL3 RPL30 RPL35A RPS2 RPS27A RPS27L RPS3
RPS8 RPS9 RTL8C SAP18 SBDS SBF1 SCARB1 SDHAP3 SEC61A1 SELENOM SELENOT SENP2 SEPTIN6 SEPTIN7P2 SERBP1 SETD6 SGSM3 SGTB SIRT1 SLC25A6 SLC2A11 SLC32A1 SLC49A4 SLF2 SLK
SMAD5 SMARCA1 SMIM14 SNAPC1 SNHG22 SOD2 SPAG5-AS1 SPCS1 SPCS2 SPRING1 SRP14 SRP54 SRP9 SRSF6 ST13 STAT5B STIP1 STK25 STUB1 STX3 SUGT1 SWT1 SYNRG TAF11 TANGO6
TAPT1-AS1 TATDN1 TATDN3 TBC1D25 TBC1D30 TCEAL4 TCEAL7 TDRP TENT4B TERF2IP TET2-AS1 TFB1M THAP5 THOC1 THTPA TIMM9 TM2D3 TMEM126B TMEM222 TMEM230 TMEM263 TMEM69 TMEM87B TMEM9 TNPO3
TOMM6 TOMM70 TPD52L2 TPR TPRG1 TRAPPC4 TRAPPC5 TRIQK TSEN2 TSN TTC27 TTC8 TUBB3 TUBD1 TUBGCP5 TUBGCP6 TUFM TVP23A TYW5 UBC UBE2Q2P1 UBE2Z UGCG UGDH-AS1 UGGT1
UHRF2 UNK UPF1 USP30 USP7 VAPB VMA21 VPS33A VPS35 VRK3 VTI1B WDR25 WDR43 WDR75 WHAMM WSB2 XBP1 XIST XPNPEP1 YBEY YTHDC1 ZBED5 ZBTB21 ZBTB47 ZC3H12C
ZCCHC17 ZFTRAF1 ZMAT3 ZNF334 ZNF346 ZNF43 ZNF430 ZNF512 ZNF529 ZNF544 ZNF596 ZNF618 ZNF678 ZNF713 ZNF76 ZNF84 ZSCAN26 ZSWIM7

Down-regulated or lower (7):
BCL11A, CACNA1E, CNTN5, KCNT2, KIAA1549L, PDZRN3, SLC24A3
